bitter taste receptor activity
Danio rerio, Gene Ontology annotations

Combining with soluble bitter compounds to initiate a change in cell activity. These receptors are responsible for the sense of bitter taste.

Identifier: GO:0033038
Parent terms: is a taste receptor activity
Aspect: molecular function
Evidence codes: IDA direct assay; IEA electronic annotation

Genes annotated directly (5):
- ora3.1 (olfactory receptor class A related 3, tandem duplicate 1): enables, IEA
- tas2r201.1 (taste receptor, type 2, member 201, tandem duplicate 1): enables, IDA PMID:33355666; IEA
- tas2r202 (taste receptor, type 2, member 202): enables, IDA PMID:33355666; IEA
- tas2r203 (taste receptor, type 2, member 203): enables, IDA PMID:33355666; IEA
- tas2r3 (taste receptor, type 2, member 3): enables, IEA
